# protein oxidation

Organism: Homo sapiens
Source: Harmonizome dataset GO Biological Process Annotations 2025
Set type: biological process
Association: gene-biological process associations from curated gene annotations
Measurement: association by literature curation

The modification of a protein amino acid by oxidation. (Gene Ontology, GO_0018158)

Genes (7):
PRDX3, LOXL3, LOX, APOA1, SUMF1, APOA2, LOXL2

Link: http://amigo.geneontology.org/amigo/term/GO:0018158
